# Gene expression between wt and ube3a

Organism: Homo sapiens
Source: Enrichr library Enrichr Users Contributed Lists 2020
Set type: gene lists contributed by users
Resource: https://maayanlab.cloud/Enrichr

Genes (218):
A1BG, ABCC6, ABHD17A, ACACB, ACOX1, ACSL5, ADAM11, ADCY1, ADORA1, AGPAT2, ANG, ANGPTL4, ANXA2, ANXA2P2, ANXA5, AOX1, APOC3, AQP4, AQP8, ARL4A, ARSA, ARSG, ATP9A, AVPR1A, BMPER,
BTG2, C4A, C4B, C4B_2, C8B, CARD10, CDKN1A, CGREF1, CHPT1, CIDEC, CLEC2D, CLSTN3, CMTM4, CNTNAP1, COL15A1, COL4A1, COL5A3, CPEB2, CRAT, CTCFL, CTSD, CYB5R3, CYP17A1, CYP1A2, CYP26A1,
DCT, DDC, DHCR7, DHRS7B, DIO3OS, DNTT, DUSP1, DUSP3, EHHADH, EIF4EBP3, ELOVL3, ELOVL5, ENC1, ENHO, EPHA2, EPHX1, ERMP1, F7, FABP2, FABP4, FADS1, FADS2, FBF1, FGF21, FITM1,
FITM2, FMO3, FXYD1, FZD8, G0S2, GAL3ST1, GALE, GAMT, GAS6, GLDC, GPAM, GPC1, GPD1, GPLD1, GPM6A, GRPEL2, GYS2, HHEX, HIP1R, HMGCL, HMGCS1, HPD, HSD17B12, HSD17B13, IFITM2,
IFITM3, IGFBP5, INHBE, INSIG2, JOSD2, JUN, KLF11, LAMB3, LCN2, LGALS1, LIFR, LIMD2, LIPA, LIPG, LITAF, LPIN2, LRFN3, LRG1, LRRC3, LY6D, LYVE1, MAP2K6, MAST3, MFSD2A, MID1IP1,
MKNK2, MOGAT1, MRAP, MTHFD1L, NAB2, NFIX, NLRP6, NOTUM, NOX4, NR1D1, NRN1, NSDHL, NT5E, OSBPL3, PAQR7, PAQR9, PCK1, PDK4, PEX1, PEX11A, PGRMC2, PLA2G4F, PLA2G6, PLCXD2, PLIN2,
PLIN4, PLIN5, PLTP, PLXNB1, PMVK, PNPLA5, PPARG, PPP1R3G, PPP2R1B, PRKD3, RAB30, RDH16, RNASE4, RND2, RNF43, SACK1F, SCNN1A, SCP2, SERPINA12, SERPINE1, SERPINF2, SGK2, SLC16A10, SLC22A5, SLC22A7,
SLC25A10, SLC25A20, SLC25A51, SLC25A52, SLC29A1, SLC37A4, SLC39A5, SLC44A1, SLC45A3, SLPI, SMARCA4, SMPD3, SNHG11, SORBS1, SQLE, ST3GAL5, SULT2A1, SYNPO, TGM2, TK1, TLE3, TLR5, TM7SF2, TMED5, TMEM120A,
TMEM25, TMEM37, TMEM64, TUBB2A, UCK1, UGT1A10, UGT1A3, UGT1A4, UGT1A5, UGT1A7, UGT1A8, UGT1A9, UNC119, UPK3B, VNN1, WFDC2, YPEL2, ZBTB16
